Organism: Homo sapiens
Source: Enrichr library Rummagene signatures
Set type: gene sets mined from supplementary tables of open-access papers
Resource: https://rummagene.com/

Labelled down (96):
- BASP1 (brain abundant membrane attached signal protein 1)
- GCA (grancalcin)
- MELTF (melanotransferrin)
- TPM2 (tropomyosin 2)
- HRC (histidine rich calcium binding protein)
- MYL4 (myosin light chain 4)
- PLXND1 (plexin D1)
- PHF5A (PHD finger protein 5A)
- CKM (creatine kinase, M-type)
- SOD2 (superoxide dismutase 2)
- APOOL (apolipoprotein O like)
- DYNLT3 (dynein light chain Tctex-type 3)
- IFITM2 (interferon induced transmembrane protein 2)
- DR1 (down-regulator of transcription 1)
- SPCS2 (signal peptidase complex subunit 2)
- PSMD7 (proteasome 26S subunit, non-ATPase 7)
- PTAR1 (protein prenyltransferase alpha subunit repeat containing 1)
- VPS37A (VPS37A subunit of ESCRT-I)
- MYH6 (myosin heavy chain 6)
- MT-ATP8 (mitochondrially encoded ATP synthase 8)
- VMP1 (vacuole membrane protein 1)
- ARAF (A-Raf proto-oncogene, serine/threonine kinase)
- MRPL28 (mitochondrial ribosomal protein L28)
- NDUFA8 (NADH:ubiquinone oxidoreductase subunit A8)
- PICK1 (protein interacting with PRKCA 1)
- SUCLG1 (succinate-CoA ligase GDP/ADP-forming subunit alpha)
- FABP1 (fatty acid binding protein 1)
- PTGDS (prostaglandin D2 synthase)
- COL3A1 (collagen type III alpha 1 chain)
- MPRIP (myosin phosphatase Rho interacting protein)
- NFU1 (NFU1 iron-sulfur cluster scaffold)
- CHDH (choline dehydrogenase)
- UAP1 (UDP-N-acetylglucosamine pyrophosphorylase 1)
- PACS2 (phosphofurin acidic cluster sorting protein 2)
- PLXNA4 (plexin A4)
- ATP5IF1 (ATP synthase inhibitory factor subunit 1)
- CLGN (calmegin)
- DTD1 (D-aminoacyl-tRNA deacylase 1)
- ADPRS (ADP-ribosylserine hydrolase)
- PRPF6 (pre-mRNA processing factor 6)
- HABP2 (hyaluronan binding protein 2)
- SLC12A4 (solute carrier family 12 member 4)
- ACOX3 (acyl-CoA oxidase 3, pristanoyl)
- PDGFRB (platelet derived growth factor receptor beta)
- HECTD4 (HECT domain E3 ubiquitin protein ligase 4)
- IMMT (inner membrane mitochondrial protein)
- GAPDH (glyceraldehyde-3-phosphate dehydrogenase)
- CCDC43 (coiled-coil domain containing 43)
- TPM1 (tropomyosin 1)
- NDUFAB1 (NADH:ubiquinone oxidoreductase subunit AB1)
- TIMM8A (translocase of inner mitochondrial membrane 8A)
- MYOT (myotilin)
- BCAM (basal cell adhesion molecule (Lutheran blood group))
- FKBP4 (FKBP prolyl isomerase 4)
- POFUT1 (protein O-fucosyltransferase 1)
- GTPBP3 (GTP binding protein 3, mitochondrial)
- CCNY (cyclin Y)
- MICU1 (mitochondrial calcium uptake 1)
- MRPS15 (mitochondrial ribosomal protein S15)
- NHERF2 (NHERF family PDZ scaffold protein 2)
- GALT (galactose-1-phosphate uridylyltransferase)
- SRL (sarcalumenin)
- IFITM3 (interferon induced transmembrane protein 3)
- COQ9 (coenzyme Q9)
- CRADD (CARD and death domain containing adaptor protein)
- LRRC17 (leucine rich repeat containing 17)
- HSPA9 (heat shock protein family A (Hsp70) member 9)
- RANGAP1 (Ran GTPase activating protein 1)
- DGLUCY (D-glutamate cyclase)
- F2 (coagulation factor II, thrombin)
- PAPLN (papilin, proteoglycan like sulfated glycoprotein)
- HDDC2 (HD domain containing 2)
- COX6B1 (cytochrome c oxidase subunit 6B1)
- TMOD1 (tropomodulin 1)
- PRXL2B (peroxiredoxin like 2B)
- PAF1 (PAF1 component of Paf1/RNA polymerase II complex)
- RB1CC1 (RB1 inducible coiled-coil 1)
- TXN2 (thioredoxin 2)
- NDUFV3 (NADH:ubiquinone oxidoreductase subunit V3)
- TUFM (Tu translation elongation factor, mitochondrial)
- TAPBP (TAP binding protein)
- MT-ND5 (mitochondrially encoded NADH dehydrogenase 5)
- RAB24 (RAB24, member RAS oncogene family)
- CYP1A1 (cytochrome P450 family 1 subfamily A member 1)
- HEATR3 (HEAT repeat containing 3)
- COL1A2 (collagen type I alpha 2 chain)
- SYT1 (synaptotagmin 1)
- TMEM256 (transmembrane protein 256)
- HSPD1 (heat shock protein family D (Hsp60) member 1)
- SLC27A6 (solute carrier family 27 member 6)
- PPBP (pro-platelet basic protein)
- IFIT3 (interferon induced protein with tetratricopeptide repeats 3)
- LGALS1 (galectin 1)
- COX7B (cytochrome c oxidase subunit 7B)
- PDE4DIP (phosphodiesterase 4D interacting protein)
- ITGB1 (integrin subunit beta 1)

Set: PMC5684139-41467 2017 1747 MOESM11 ESM.xlsx-AFib Volcanoplot DOWN-Unnamed 6
Study: PMC5684139
